Organism: Mus musculus
Source: miEAA, GO Annotations indirect mature

microRNAs (40):
- mmu-let-7b-5p
- mmu-miR-132-3p
- mmu-miR-145a-5p
- mmu-miR-149-5p
- mmu-miR-15a-5p
- mmu-miR-181a-5p
- mmu-miR-181b-5p
- mmu-miR-181c-5p
- mmu-miR-181d-5p
- mmu-miR-19b-3p
- mmu-miR-1a-3p
- mmu-miR-212-3p
- mmu-miR-216b-5p
- mmu-miR-223-3p
- mmu-miR-24-3p
- mmu-miR-301b-3p
- mmu-miR-30e-5p
- mmu-miR-3103-3p
- mmu-miR-324-3p
- mmu-miR-342-3p
- mmu-miR-344d-3p
- mmu-miR-344e-3p
- mmu-miR-3470a
- mmu-miR-3569-3p
- mmu-miR-362-5p
- mmu-miR-377-3p
- mmu-miR-384-3p
- mmu-miR-410-3p
- mmu-miR-421-3p
- mmu-miR-452-3p
- mmu-miR-499-3p
- mmu-miR-505-3p
- mmu-miR-509-5p
- mmu-miR-511-5p
- mmu-miR-5113
- mmu-miR-532-5p
- mmu-miR-664-3p
- mmu-miR-683
- mmu-miR-717
- mmu-miR-9-5p

microRNA set: mitochondrion-endoplasmic reticulum membrane tethering (GO:1990456)
